GO term: short-chain 2-methyl fatty acyl-CoA dehydrogenase activity
Species: Bos taurus
Database: Gene Ontology annotations
Description: Catalysis of the reaction: Catalysis of the reaction: a short-chain 2-methyl fatty acyl-CoA + H+ + oxidized [electron-transfer flavoprotein] = a short-chain (2E)-2-methyl-2-enoyl-CoA + reduced [electron-transfer flavoprotein].
Identifier: GO:0003853
Parent terms: is a short-chain fatty acyl-CoA dehydrogenase activity
Aspect: molecular function
Evidence codes: IEA electronic annotation; ISS sequence or structural similarity

Genes annotated directly (2):
- ACAD8 (acyl-CoA dehydrogenase family member 8): enables, IEA; ISS
- ACADSB (acyl-CoA dehydrogenase short/branched chain): enables, IEA; ISS
